Organism: Canis lupus familiaris
Source: Gene Ontology annotations
Aspect: biological process
Evidence codes: IEA electronic annotation

Genes annotated directly (1):
- FGF10 (fibroblast growth factor 10): involved in, IEA

Further genes annotated to more specific terms (3):
- TIFAB (TIFA inhibitor)
- NEUROG1 (neurogenin 1)
- AQP1 (aquaporin 1)

GO term: regulation of saliva secretion
Any process that modulates the frequency, rate or extent of the regulated release of saliva from a cell or a tissue.
Identifier: GO:0046877
Parent terms: is a regulation of digestive system process; is a regulation of body fluid levels; is a regulation of secretion
Regulates: regulates saliva secretion
Child terms with annotated genes: positive regulation of saliva secretion (1); negative regulation of saliva secretion (2)
